# GLOMUVENOUS MALFORMATIONS

Organism: Homo sapiens
Source: DisGeNET, all sources
Class: Disease or Syndrome

Score 0.3 or more (1):
GLMN

Score below 0.1, mostly text-mined (12):
DYNC1H1 PRKN PCNA SMTN TEK RBX1 DCTN3 CHP1 PHB2 FBXW7 MUL1 CBLL2

UMLS: C1841984
